Organism: Candida dubliniensis CD36
Source: Gene Ontology annotations
Aspect: cellular component
Evidence codes: IEA electronic annotation

Genes annotated directly (3):
- CD36_10140 (uncharacterized protein): located in, IEA
- PHO114 (Pho114p): located in, IEA
- RBT4 (Rbt4p): located in, IEA

Further genes annotated to more specific terms (9):
- CD36_12330 (uncharacterized protein)
- CRH11 (transglycosylase)
- CRH12 (Crh12p)
- CSH1 (aldo/keto reductase)
- CSP1 (Csp1p)
- CSP2 (Csp2p)
- PHO113 (acid phosphatase)
- ROM2 (Rho family guanine nucleotide exchange factor)
- UTR2 (Utr2p)

GO term: extracellular region
The space external to the outermost structure of a cell. For cells without external protective or external encapsulating structures this refers to space outside of the plasma membrane. This term covers the host cell environment outside an intracellular parasite.
Identifier: GO:0005576
Synonyms: extracellular
Parent terms: is a cellular anatomical structure
Child terms with annotated genes: external encapsulating structure (8); periplasmic space (2)
